Organism: Mus musculus
Source: miEAA, miRPathDB GO Biological process mature

microRNAs (2):
- mmu-miR-1948-3p
- mmu-miR-568

microRNA set: positive regulation of neuroinflammatory response
